Gene list: Exostoses multiple type 3
Species: Homo sapiens
Database: Enrichr library Rare Diseases GeneRIF Gene Lists
Set type: genes associated with a disease
Resource: https://www.ncbi.nlm.nih.gov/gene/about-generif

Genes (11):
- EXT2 (exostosin glycosyltransferase 2)
- FGFR3 (fibroblast growth factor receptor 3)
- EXT1 (exostosin glycosyltransferase 1)
- PTPN11 (protein tyrosine phosphatase non-receptor type 11)
- FTO (FTO alpha-ketoglutarate dependent dioxygenase)
- CTNNB1 (catenin beta 1)
- IGF2BP2 (insulin like growth factor 2 mRNA binding protein 2)
- HHEX (hematopoietically expressed homeobox)
- SLC30A8 (solute carrier family 30 member 8)
- CDKN2B (cyclin dependent kinase inhibitor 2B)
- CDKAL1 (CDKAL1 threonylcarbamoyladenosine tRNA methylthiotransferase)
